Gene set: hyperpigmentation of the skin
Species: Homo sapiens
Database: Harmonizome dataset HPO Gene-Disease Associations
Description: A darkening of the skin related to an increase in melanin production and deposition. (Human Phenotype Ontology, HP_0000953)
Link: http://compbio.charite.de/hpoweb/showterm?id=HP:0000953
Set type: phenotype
Association: gene-phenotype associations by mapping disease genes to disease phenotypes
Measurement: association by data aggregation

Genes (141):
- GABRD (gamma-aminobutyric acid type A receptor subunit delta)
- GJB2 (gap junction protein beta 2)
- MAP2K2 (mitogen-activated protein kinase kinase 2)
- TERC (telomerase RNA component)
- STK11 (serine/threonine kinase 11)
- PIK3CA (phosphatidylinositol-4,5-bisphosphate 3-kinase catalytic subunit alpha)
- AIP (AHR interacting HSP90 co-chaperone)
- SPINK5 (serine peptidase inhibitor Kazal type 5)
- OCA2 (OCA2 melanosomal transmembrane protein)
- KCNAB2 (potassium voltage-gated channel subfamily A regulatory beta subunit 2)
- NOD2 (nucleotide binding oligomerization domain containing 2)
- ANTXR2 (ANTXR cell adhesion molecule 2)
- MSH2 (mutS homolog 2)
- RTEL1 (regulator of telomere elongation helicase 1)
- TNFRSF1A (TNF receptor superfamily member 1A)
- MSH6 (mutS homolog 6)
- FANCE (FA complementation group E)
- LYST (lysosomal trafficking regulator)
- MC2R (melanocortin 2 receptor)
- FANCM (FA complementation group M)
- FANCI (FA complementation group I)
- MMP14 (matrix metallopeptidase 14)
- KRAS (KRas proto-oncogene, GTPase)
- ERCC4 (ERCC excision repair 4, endonuclease catalytic subunit)
- GBA1 (glucosylceramidase beta 1)
- FANCF (FA complementation group F)
- HFE (homeostatic iron regulator)
- TSC2 (TSC complex subunit 2)
- UROD (uroporphyrinogen decarboxylase)
- MITF (melanocyte inducing transcription factor)
- WRAP53 (WD repeat containing antisense to TP53)
- COL3A1 (collagen type III alpha 1 chain)
- PDGFRB (platelet derived growth factor receptor beta)
- GMPPA (GDP-mannose pyrophosphorylase A)
- FANCC (FA complementation group C)
- ELOVL4 (ELOVL fatty acid elongase 4)
- CTC1 (CST telomere replication complex component 1)
- TFR2 (transferrin receptor 2)
- DNASE1L3 (deoxyribonuclease 1L3)
- PALB2 (partner and localizer of BRCA2)
- PMS2 (PMS1 homolog 2, mismatch repair system component)
- KIT (KIT proto-oncogene, receptor tyrosine kinase)
- MYO5A (myosin VA)
- BRAF (B-Raf proto-oncogene, serine/threonine kinase)
- HJV (hemojuvelin BMP co-receptor)
- USB1 (U6 snRNA biogenesis phosphodiesterase 1)
- ALAS2 (5'-aminolevulinate synthase 2)
- HLA-DRB1 (major histocompatibility complex, class II, DR beta 1)
- NOTCH3 (notch receptor 3)
- FANCB (FA complementation group B)
- PPOX (protoporphyrinogen oxidase)
- PSMB8 (proteasome 20S subunit beta 8)
- CYP11B1 (cytochrome P450 family 11 subfamily B member 1)
- SLX4 (SLX4 structure-specific endonuclease subunit)
- CYBB (cytochrome b-245 beta chain)
- UROS (uroporphyrinogen III synthase)
- COX7B (cytochrome c oxidase subunit 7B)
- ABCC6 (ATP binding cassette subfamily C member 6)
- NOP10 (NOP10 ribonucleoprotein)
- ALDH3A2 (aldehyde dehydrogenase 3 family member A2)
- MVK (mevalonate kinase)
- AKT1 (AKT serine/threonine kinase 1)
- SDHC (succinate dehydrogenase complex subunit C)
- HLA-DQB1 (major histocompatibility complex, class II, DQ beta 1)
- NCF2 (neutrophil cytosolic factor 2)
- TYR (tyrosinase)
- CARD14 (caspase recruitment domain family member 14)
- KRT5 (keratin 5)
- BRCA2 (BRCA2 DNA repair associated)
- TERT (telomerase reverse transcriptase)
- IKBKG (inhibitor of nuclear factor kappa B kinase regulatory subunit gamma)
- DKC1 (dyskerin pseudouridine synthase 1)
- BLM (BLM RecQ like helicase)
- NCF4 (neutrophil cytosolic factor 4)
- NR0B1 (nuclear receptor subfamily 0 group B member 1)
- PDGFRA (platelet derived growth factor receptor alpha)
- KRT14 (keratin 14)
- CPOX (coproporphyrinogen oxidase)
- SEC23A (SEC23 homolog A, COPII component)
- GNAS (GNAS complex locus)
- FANCD2 (FA complementation group D2)
- SKI (SKI proto-oncogene)
- TINF2 (TERF1 interacting nuclear factor 2)
- HAMP (hepcidin antimicrobial peptide)
- CYP11A1 (cytochrome P450 family 11 subfamily A member 1)
- FERMT1 (FERM domain containing kindlin 1)
- GJB6 (gap junction protein beta 6)
- CASR (calcium sensing receptor)
- PAX6 (paired box 6)
- MMP2 (matrix metallopeptidase 2)
- RAD51C (RAD51 paralog C)
- HRAS (HRas proto-oncogene, GTPase)
- MRAP (melanocortin 2 receptor accessory protein)
- APOE (apolipoprotein E)
- RBM28 (RNA binding motif protein 28)
- SNAI2 (snail family transcriptional repressor 2)
- TSC1 (TSC complex subunit 1)
- FANCG (FA complementation group G)
- HPS1 (HPS1 biogenesis of lysosomal organelles complex 3 subunit 1)
- TP63 (tumor protein p63)
- SMARCAL1 (SNF2 related chromatin remodeling annealing helicase 1)
- FANCL (FA complementation group L)
- MLH1 (mutL homolog 1)
- PRDM16 (PR/SET domain 16)
- SLC6A19 (solute carrier family 6 member 19)
- GJB4 (gap junction protein beta 4)
- SDHA (succinate dehydrogenase complex flavoprotein subunit A)
- IGHV4-34 (immunoglobulin heavy variable 4-34)
- ZMPSTE24 (zinc metallopeptidase STE24)
- GNAQ (G protein subunit alpha q)
- INSR (insulin receptor)
- RAF1 (Raf-1 proto-oncogene, serine/threonine kinase)
- ATP2A2 (ATPase sarcoplasmic/endoplasmic reticulum Ca2+ transporting 2)
- BRIP1 (BRCA1 interacting DNA helicase 1)
- ADAR (adenosine deaminase RNA specific)
- KLLN (killin, p53 regulated DNA replication inhibitor)
- HLA-B (major histocompatibility complex, class I, B)
- ALAD (aminolevulinate dehydratase)
- NHP2 (NHP2 ribonucleoprotein)
- GNA11 (G protein subunit alpha 11)
- SLC40A1 (solute carrier family 40 member 1)
- HGD (homogentisate 1,2-dioxygenase)
- ACP5 (acid phosphatase 5, tartrate resistant)
- APC (APC regulator of Wnt signaling pathway)
- PORCN (porcupine O-acyltransferase)
- ABCD1 (ATP binding cassette subfamily D member 1)
- HCCS (holocytochrome c synthase)
- ABCB6 (ATP binding cassette subfamily B member 6 (LAN blood group))
- KITLG (KIT ligand)
- MAP2K1 (mitogen-activated protein kinase kinase 1)
- GJB3 (gap junction protein beta 3)
- LBR (lamin B receptor)
- AAAS (aladin WD repeat nucleoporin)
- PTEN (phosphatase and tensin homolog)
- PANK2 (pantothenate kinase 2)
- BANF1 (barrier to autointegration nuclear assembly factor 1)
- FANCA (FA complementation group A)
- SDHD (succinate dehydrogenase complex subunit D)
- CYBA (cytochrome b-245 alpha chain)
- SDHB (succinate dehydrogenase complex iron sulfur subunit B)
- NCF1 (neutrophil cytosolic factor 1)
